Organism: Homo sapiens
Source: Enrichr library ENCODE TF ChIP-seq 2015
Set type: target genes near binding peaks of a transcription factor in ChIP experiments
Resource: http://genome.ucsc.edu/ENCODE/downloads.html

Genes (1007):
AAAS, AAR2, ACADM, ACBD5, ACBD6, ACP2, ACSF3, ACTB, ADAM17, ADARB1, ADAT2, ADPRS, ADSS2, AGK, AGO3, AHCTF1, ALDH1A2, ALG10, ALKBH2, AMD1, AMDHD2, ANAPC5, ANKRD40, ANO8, ANXA2R,
AP2B1, AP2S1, AP3S2, AP4B1, API5, APOM, APOO, AQR, ARHGAP4, ARID2, ARL5A, ARL6IP6, ARL8B, ARRDC3, ASF1A, ATAD2B, ATG5, ATL3, ATP5PF, ATP6V1G2, ATR, AUP1, AURKAIP1, B3GALT4, B4GALT7,
BANF1, BANP, BAX, BAZ2A, BCAT2, BET1L, BHLHE40, BIRC6, BKGD, BMS1, BMS1P4, BPHL, BRF2, BRIX1, C12orf57, C17orf75, C3orf18, C6orf52, C6orf89, C8orf33, CACYBP, CAP1, CASP9, CBLL1, CBX3,
CCAR2, CCDC126, CCDC71L, CCDC80, CCDC85B, CCDC88A, CCDC90B, CCDC97, CCNC, CCNL1, CCNT1, CCT7, CD55, CD68, CD69, CDC123, CDC50A, CDC73, CDCA3, CDIPT, CDK5, CDK5RAP1, CDKN2C, CEBPB, CENPP,
CENPT, CEP170, CEP290, CEP295, CEP44, CEP85L, CFAP298, CFL1, CHAF1A, CHAMP1, CHD2, CHPF, CITED2, CLASP1, CLIP1, CLTC, COA6, COG8, COMMD2, COMMD3, COMMD3-BMI1, COPS2, COPS4, COPS5, COPS7A,
COPS7B, COQ3, COQ4, COX16, CPSF1, CREBZF, CRLF3, CSAD, CSPP1, CSTF3, CSTPP1, CTNNB1, CTR9, CUL4A, CWC27, CXorf58, CYP3A5, CYP4V2, CYREN, DBF4, DCAF10, DCDC1, DCLRE1B, DCP1A, DCPH1,
DDX1, DDX18, DDX55, DHPS, DHX8, DMAP1, DMTF1, DNAH14, DNAJB12, DNAJB14, DNAJB2, DNAJB4, DNAJC11, DNAJC16, DNAJC2, DNAJC24, DNAJC25, DNAJC25-GNG10, DPAGT1, DPH7, DPM3, DPP8, DPP9, DPY19L4, DR1,
DRG2, DSTYK, DTWD1, DUSP1, DXO, EDC4, EEF1A1, EEF2K, EFCAB7, EGR1, EIF1, EIF1AD, EIF1B, EIF2D, EIF4E2, EIF5B, ELAVL3, ELOVL6, EMC4, EME2, EMG1, ENY2, EPB41L4A-AS1, EPC1, EPCIP-AS1,
EPN1, ERCC6L2, ERCC6L2-AS1, ERI1, ERP44, EXD1, EXD2, EXOSC4, EZH2, FAF1, FAM133B, FAM168A, FAM227B, FANCM, FBXO22, FBXO5, FBXO8, FBXW2, FEM1B, FIRRM, FKBP3, FKBP8, FLJ33065, FLJ40852, FMC1,
FOS, FRA10AC1, FRG1, FRS3, FTL, FUBP3, GABPA, GADD45A, GALK2, GAS5, GBA1, GCLM, GCN1, GDF15, GFER, GFM1, GFM2, GGA1, GIN1, GLI4, GMEB2, GNG5, GORASP2, GOT2, GP1BB,
GPBP1L1, GRPEL2, GSE1, GSPT1, GSTCD, GTF2H2C, GTF2H2C_2, GTF3C3, GTPBP2, GTPBP3, H1-10, H1-10-AS1, H1-2, H1-3, H1-4, H1-5, H2AC11, H2AC12, H2AC13, H2AC14, H2AC15, H2AC16, H2AC17, H2AC18, H2AC19,
H2AC20, H2AC21, H2AC25, H2AC4, H2AC6, H2AC7, H2AC8, H2AX, H2BC11, H2BC12, H2BC13, H2BC14, H2BC15, H2BC17, H2BC18, H2BC20P, H2BC21, H2BC26, H2BC4, H2BC5, H2BC7, H2BC8, H2BC9, H3-3B, H3C1,
H3C10, H3C12, H3C13, H3C2, H3C4, H3C7, H4C1, H4C11, H4C12, H4C2, H4C3, H4C4, H4C5, H4C8, H4C9, HCFC1R1, HDAC6, HECTD3, HELQ, HEMK1, HEXIM1, HIGD2A, HIKESHI, HINT3, HIRA,
HMBOX1, HMGA1, HMGN4, HMGXB3, HMMR, HMX3, HNRNPA1L2, HNRNPA2B1, HNRNPD, HNRNPF, HNRNPU, HSD11B1L, HSP90AB1, HSPD1, HSPE1, HSPE1-MOB4, HTRA2, HUS1, IFT56, IFTAP, IGF2BP3, IGHMBP2, IL36B, INO80B, INO80B-WBP1,
INTS12, INTS14, INTS4, INTS5, INTS9, INVS, IPO4, IPPK, ISY1, ISY1-RAB43, ITGB3BP, JADE1, JPX, JRK, JUN, JUNB, JUND, KBTBD4, KCTD20, KCTD5, KDM1A, KDM3B, KIAA0586, KIF18A, KIF22,
KIF27, KLF1, KLF6, KLHL20, KMT2E, KMT2E-AS1, KNSTRN, LAMTOR2, LAS1L, LDLR, LEMD2, LIG1, LIN9, LINC00052, LINC00115, LINC00273, LINC01547, LMAN2, LMNB1, LOC100009676, LOC100128191, LOC100128822, LOC100129716, LOC100131060, LOC100131564,
LOC100131733, LOC100132356, LOC100272217, LOC100288842, LOC100306975, LOC100506046, LOC100506548, LOC100506804, LOC100506810, LOC100506963, LOC100507250, LOC100507266, LOC145783, LOC153684, LOC254128, LOC283089, LOC284801, LOC338739, LOC388796, LOC400027, LOC440356, LOC643837, LOC644246, LOC644961, LOC650368,
LOC652276, LOC728066, LOC728558, LOC728743, LOC93622, LSG1, LTN1, LUC7L2, LYL1, LYSMD1, LZIC, MAD2L1BP, MAF1, MALAT1, MAN2C1, MBNL1, MBNL1-AS1, MBTPS2, MCEE, MCM3AP, MDC1, MDH1, MDH2, MED14, MED18,
MED23, MEIG1, MEPCE, METTL15, METTL18, METTL2B, METTL5, METTL9, MGA, MICOS13, MICU1, MIR142, MIR19B1, MIR21, MIR3143, MIR3175, MIR3188, MIR3189, MIR3190, MIR3191, MIR3648-1, MIR3656, MIR3687, MIR4519, MIR4530,
MIR4638, MIR4647, MIR4750, MIR4792, MIR663A, MIR663B, MIR92A1, MITD1, MKRN1, MKRN2, MKRN3, MLEC, MNAT1, MPDU1, MPHOSPH10, MPLKIP, MRM1, MRPL1, MRPL13, MRPL16, MRPL21, MRPL24, MRPL3, MRPL30, MRPL39,
MRPL40, MRPL44, MRPL48, MRPL58, MRPS16, MRPS18C, MRPS31, MRPS34, MSH4, MTBP, MTERF4, MTG1, MTHFD2L, MTIF2, MTMR9, MTOR, MTR, MUS81, MYL12A, MYLIP, NBN, NCBP1, NCLN, NCOR1, NDC1,
NDUFAF1, NDUFB10, NDUFB7, NDUFC2, NDUFC2-KCTD14, NDUFS3, NDUFS7, NEAT1, NFATC3, NFE2L2, NFKBIL1, NFYA, NIF3L1, NIP7, NIPBL, NKAP, NKAPD1, NME1, NME1-NME2, NME3, NMNAT1, NOL7, NOL8, NOP16, NOP53,
NOSIP, NPAS4, NPLOC4, NR1H2, NR1H3, NSA2, NSD3, NSFL1C, NSL1, NSMAF, NSUN4, NUDCD1, NUDCD2, NUDT13, NUDT5, NUF2, NUP107, NUP153, NUP54, NUS1, NUTF2, NVL, OARD1, OGFOD2, OGT,
OPA1, OR51B5, OTUD7B, PAFAH2, PAK1IP1, PARP2, PAXBP1, PCBP2, PCID2, PCYT1A, PDCD10, PDCD2, PDCD6IP, PDE6D, PDS5A, PEMT, PEX13, PEX3, PFKM, PGAM5, PGBD2, PHB2, PHF19, PIGL, PIH1D2,
PITHD1, PLEKHG4, PLK3, PLK4, PNRC2, POLDIP3, POLG, POLR3B, POU2F3, PPIH, PPIL1, PPIL3, PPP6R1, PPP6R3, PPRC1, PRADC1, PRCC, PRDX1, PRICKLE4, PRKAB1, PRKAB2, PRP4K, PRPF18, PRPF40A, PRRG2,
PRSS27, PRSS30P, PSCA, PSMB1, PSMB7, PSMC2, PSMD11, PTBP3, PTMA, PTP4A2, PUM3, PUS10, PXT1, PYCR2, RAB18, RAB5A, RABGGTB, RAD1, RAD23A, RAD9B, RANBP1, RAP2C, RBBP5, RBM25, RBM28,
RCC1, RCOR3, RCSD1, RESF1, REXO4, RFC2, RFESD, RFX1, RGL2, RGS5, RHAG, RHOBTB3, RHOT2, RHOV, RIC8A, RILP, RINT1, RMND1, RNF168, RNF216, RNF44, RNU11, RNU12, RNU4ATAC, RNU6ATAC,
RO60, RPL10, RPL11, RPL18, RPL22L1, RPL23AP53, RPL29, RPL32P3, RPL35A, RPL36A, RPL36A-HNRNPH2, RPL37, RPL41, RPL7L1, RPPH1, RPS12, RPS13, RPS19, RPS20, RPS25, RPS3A, RPS7, RPS8, RRM2, RSBN1,
RSL24D1, RSPH3, RTTN, RUVBL1, SACK1E, SAMSN1, SAR1B, SAT1, SAV1, SBDSP1, SCAND1, SCARNA2, SCN9A, SCNM1, SCRIB, SDCCAG8, SDE2, SDHAF3, SEC13, SEC22B, SEC24A, SECISBP2, SELENOH, SENP1, SERPINI1,
SF3A3, SF3B6, SFT2D2, SGMS1, SH2B1, SH3GL1, SHARPIN, SLC16A1, SLC25A40, SLC30A6, SLC33A1, SLC33A2, SLC38A2, SLC39A13, SLC39A3, SLC3A2, SLC44A1, SLC4A1AP, SLC4A2, SLC7A11, SLC9A1, SLTM, SLX9, SMARCD1, SMARCD2,
SMG7, SMG7-AS1, SMIM13, SMIM20, SMUG1, SNAPC5, SNHG1, SNHG11, SNHG3, SNHG5, SNHG6, SNHG7, SNORA10, SNORA13, SNORA14B, SNORA17A, SNORA17B, SNORA33, SNORA50C, SNORA64, SNORA67, SNORA70, SNORA71D, SNORA71E, SNORD10,
SNORD100, SNORD101, SNORD104, SNORD12, SNORD12B, SNORD12C, SNORD15B, SNORD22, SNORD25, SNORD26, SNORD27, SNORD28, SNORD29, SNORD30, SNORD31, SNORD33, SNORD34, SNORD35A, SNORD42A, SNORD44, SNORD45A, SNORD45C, SNORD46, SNORD47, SNORD4B,
SNORD50A, SNORD50B, SNORD54, SNORD55, SNORD74, SNORD75, SNORD76, SNORD77, SNORD78, SNORD79, SNORD80, SNORD81, SNORD83B, SNRNP200, SNRPB, SNRPD1, SNRPE, SNRPG, SNX14, SPHK1, SPHK2, SREK1, SREK1IP1, SRFBP1, SRP19,
SRRM3, SRSF7, SSBP1, SSR4P1, STAT5B, STOML2, STRN, STX16, STX16-NPEPL1, STX18, STYXL1, SUGCT, SUGT1, SUPT7L, SYNGAP1, TACC3, TACO1, TADA1, TAF12, TAF1D, TATDN3, TBC1D13, TBP, TBPL1, TCF12,
TDRD7, TEFM, TERF2, TFRC, TGS1, THAP2, THEM4, THOC6, THRB, THSD1P1, THUMPD3, TIGD1, TIGD6, TIMM10, TIMM29, TIMM9, TLCD1, TMA16, TMED1, TMEM101, TMEM129, TMEM14B, TMEM198, TMEM222, TMEM242,
TMEM259, TMEM267, TMEM41A, TMEM68, TMEM69, TMPO, TMTC3, TNIK, TNPO3, TOB2P1, TOMM20, TOMM22, TOP3B, TOR1AIP1, TP53I3, TPI1P2, TRA2B, TRAF4, TRAPPC4, TRIM41, TRIM59, TRIP4, TRMT2A, TRUB2, TSLIG3B,
TSPOAP1, TSSC4, TSTD2, TTC14, TTC5, TTI2, TTLL12, TUBA1B, TUBA1C, TUBGCP3, TUT1, TVP23B, TXNDC9, TXNIP, TYW1B, UBC, UBE2D2, UBQLN4, UCHL5, UGGT1, UNC45A, UQCC1, UQCC6, UROD, USP15,
USP30, USP32, USP48, USP5, USPL1, UTP11, UTP3, VAPA, VKORC1, VPS25, VPS26C, VPS29, VPS45, VPS51, VTA1, VTRNA1-1, VTRNA1-2, VWDE, WASH2P, WASL, WDPCP, WDR1, WDR11, WDR24, WDR36,
WDR70, WDR74, YBEY, YDJC, YES1, YIPF2, YTHDF2, YY1, ZBTB11, ZBTB37, ZBTB45, ZC3H10, ZC3HC1, ZCCHC4, ZCWPW1, ZER1, ZFAS1, ZFC3H1, ZFP62, ZKSCAN4, ZKSCAN8, ZMPSTE24, ZNF165, ZNF181, ZNF184,
ZNF195, ZNF197, ZNF224, ZNF280C, ZNF3, ZNF35, ZNF391, ZNF398, ZNF410, ZNF425, ZNF451, ZNF510, ZNF554, ZNF579, ZNF581, ZNF596, ZNF646, ZNF668, ZNF7, ZNF740, ZNF768, ZNF79, ZNF837, ZNF846, ZNFX1,
ZRANB2, ZSCAN12, ZSCAN22, ZSCAN25, ZSCAN31, ZSCAN9, ZZZ3

Gene list: BCLAF1 K562 hg19
